TFAP2C (transcription factor AP-2 gamma)
Homo sapiens, ChEA3 tissue library, osteoblast

Content: genes co-expressed with the factor in samples of this tissue

Co-expressed genes (299):
RP11-564P9.1, CACNG7, RP11-114M1.3, LCE3A, AC007253.1, GREM1, OR10T1P, ZNF735, HSD3BP1, ANXA10, CD8B2, OR10G1P, OR4A40P, OR52P2P, OR10J2P, RP11-293F5.8, RP11-857B24.3, OR4N5, MTCO3P4, MTND4P4, RP11-101P17.14, SMC4P1, WBP1LP4, RPL12P3, AL135787.1,
CTD-2139B15.1, RP11-290D2.5, OR51S1, AC005255.5, CLDN17, COX6CP12, DEFB133, MTCO2P8, MTCYBP27, NDUFA5P12, OR2T12, OR7G15P, OTOR, RP1-69B13.2, RP11-299H22.4, RP11-416K24.1, RP11-44F14.4, RP4-639J15.2, RP5-947P14.2, RPEP5, RPL7P54, TRAJ9, TRAV7, VN1R76P, YPEL5P1,
RP1-21O18.3, RP11-440G2.2, AP006288.1, KRTAP6-2, LA16C-13E4.3, RP1-273P12.1, RP11-552J9.11, IFNWP9, BOLA2P1, PPIAP1, MTND4LP11, CST13P, RP11-864G5.8, OR10J8P, RP11-163O19.16, SERPINB2, OR8K5, RP11-573M3.4, RP11-138H8.4, AC021021.1, AC034198.7, TNIP3, RP11-471G13.2, EXOC7P1, KRTAP13-1,
OR4D11, RP11-666O2.1, RP11-1152B5.1, ATP5PFP1, KRTAP8-1, RP11-15J23.1, CYP1A1, SAPCD2P4, RP11-193F5.4, CEACAMP6, NANOGP7, PTPN1, TRAV12-2, PAK5, RPL7P13, SERTM2, MEOX1, NANOGP4, RP11-325P15.2, NPHS2, LACTB, MSGN1, SPANXD, RP11-524L6.4, GYG1P3,
SPOCK3, ARHGEF15, TMEM132B, FDCSP, S1PR3, TNF, CCL1, OR4C4P, AC010731.6, RP11-173M1.3, RP11-578F21.9, TXNRD1, TRAF3, CXCL10, NOVA1, UBE2Q2P10, RP11-196I18.2, RPL30P3, ZC3H12A, MYL7, TRAV37, POU3F4, RP11-591L14.1, AC005522.6, AC018641.7,
AADAC, FLYWCH1P1, IL38, MTND6P7, WNT5A, DNTT, TIPARP, DOK2, MFSD2A, RP11-708H21.1, RP11-655G22.2, ESRRAP1, IL17RA, XXBAC-BPG32J3.22, PPP4R4, NPPB, ITGB3, DUX4L9, CBX8, MAGEH1, SPATA31D1, BAK1P2, RP11-756P10.7, RP11-8J23.1, ACR,
MT1H, AC111200.7, ASS1P5, PRKCG, AMPD3, CTB-47B8.5, IKBKG, ABCB10P3, APOOP2, OR51I2, PTCH1, SLC45A3, PHACTR1, TFDP3, TNFAIP3, MMP12, OR51F1, RPL23AP20, TMEM51, BCAP31, MORF4L2, CXCL9, GAPDHP41, NOL4, ANHX,
PTCHD3P2, CTD-2616J11.11, SHC3, KCNN3, IL6, BNIP3P18, PNMA3, VBP1, RP11-9M16.3, MGAT1, RP11-468E2.2, MT1G, ALDOB, CLDN11, ITGA2, ESPNL, RP4-595K12.2, MESD, RPL21P110, RP11-1094M14.7, BEX1, RP11-157G21.2, TMEM132A, G6PD, SLC22A4,
VTI1BP2, FOXL2, U91328.2, HNRNPA1P22, RP11-57A24.2, RTP3, TRIM16, GET1P1, DDOST, RP11-420K14.9, TPRA1, DTX1, AC090804.1, PNMA6A, NACAP7, RP11-107F6.4, C1QTNF1, ZFP64P1, ICAM1, RP11-400K9.2, SLC6A15, BTN2A1, GAPDHP34, FBXL21P, MLEC,
RP4-675G8.3, KRT28, GHC-602D8.2, SEM1P1, SALL1, STEAP1, RP1-32I10.11, ADAMTS9, SDHCP1, RP3-468K18.5, KRT18P39, RP4-730K3.3, AF131216.1, AADACP1, BDKRB2, RP4-597N16.1, MMD, LPAR4, CFAP184, EXTL3, TAS2R62P, PRMT6, AR, NFKB1, COXFA4L3,
RP11-364B14.3, AC006987.4, H2BC20P, RASD2, LIF, PDIA6, RP11-398A8.2, CACNA1E, RP11-591L14.2, VAT1L, ELSPBP1, TRIM16L, HSP90B1, PDIA4, RP11-346D6.4, AC007322.1, PGRMC1, RBM11, RP11-1281K21.2, INO80B-WBP1, RP11-396M11.1, PSMA8, SERPINA13P, CALR, AC090094.1,
P2RY1, RP11-756D7.1, RP11-261B23.1, FBXO41, COL7A1, MAML3, AC013470.8, WFS1, CAMK2N1, NDRG4, TREML3P, ABTB3, RP11-338L22.3, COL13A1, DNM1P38, RP11-343B22.2, ADAMTS18, FAR1P1, CYCSP24, NETO1, NRG3, AD000091.3, GCNT1P4, OR2G3
